congenital generalized lipodystrophy
Homo sapiens, Harmonizome dataset DISEASES Text-mining Gene-Disease Association Evidence Scores

OMIM mapping confirmed by DO. [SN]. (Human Disease Ontology, DOID_0050585)

Set type: disease
Association: gene-disease associations from automated text-mining of biomedical literature
Measurement: association by text-mining

Genes (34):
AGPAT2, BSCL2, GZMH, CAVIN1, LMNA, LEP, ZMPSTE24, CAV1, CIDEC, PPARG, INS, CAV3, AKT2, PSMB8, SLC2A4, PLIN1, LMNB2, RECQL5, DLK1, INSR, UCP1, LPIN1, PCSK1, CTH, NHLRC1,
LEPR, MLXIPL, RXRA, AGL, CFD, MC4R, RBP4, GNA15, GNA11
